# RBM39 (RNA binding motif protein 39) (part 5 of 6)

Organism: Homo sapiens
Source: GTRD 20.06
Method: at least one ChIP-seq meta-cluster of the factor in the promoter, -1000 to +100 bp from the transcription start site

Bound genes, continued:
NPC2, NPDC1, NPEPPS, NPFFR1, NPHP1, NPHP3, NPHP3-ACAD11, NPHP3-AS1, NPHP4, NPHS1, NPL, NPLOC4, NPM1, NPM3, NPNT, NPPA, NPPA-AS1, NPPB, NPPC, NPR1, NPRL2, NPRL3, NPTN, NPTX1, NPTX2,
NPTXR, NPW, NQO1, NQO1-DT, NQO2, NQO2-AS1, NR0B2, NR1D1, NR1D2, NR1H2, NR1H3, NR1I2, NR2C1, NR2C2, NR2C2AP, NR2E1, NR2F1, NR2F1-AS1, NR2F2, NR2F2-AS1, NR2F6, NR3C1, NR3C1P1, NR4A1, NR4A2,
NR4A3, NR5A1, NR5A2, NR6A1, NRARP, NRAS, NRAV, NRBF2, NRBP1, NRDC, NRDE2, NREP, NRF1, NRG1, NRG4, NRIP1, NRIP2, NRL, NRM, NRN1L, NRP1, NRP2, NRSN2, NRSN2-AS1, NRTN,
NRXN2, NRXN3, NSA2, NSD3, NSFL1C, NSG2, NSL1, NSMAF, NSMCE1, NSMCE1-DT, NSMCE2, NSMCE3, NSMF, NSRP1, NSUN3, NSUN4, NSUN5, NSUN6, NSUN7, NT5C, NT5C1A, NT5C3A, NT5C3B, NT5DC1, NT5DC2,
NT5DC3, NT5E, NT5M, NTAN1, NTAQ1, NTF3, NTMT1, NTN3, NTN4, NTPCR, NTRK1, NUAK1, NUAK2, NUB1, NUBPL, NUCB1, NUCB1-AS1, NUCKS1, NUCLEOLIN, NUDC, NUDCD1, NUDCD2, NUDCD3, NUDT1, NUDT13,
NUDT16L1, NUDT17, NUDT18, NUDT19, NUDT19P5, NUDT2, NUDT21, NUDT22, NUDT3, NUDT4, NUDT5, NUDT6, NUDT8, NUDT9, NUF2, NUFIP1, NUFIP2, NUMA1, NUMBL, NUP107, NUP133, NUP153, NUP155, NUP160, NUP188,
NUP205, NUP210, NUP210L, NUP214, NUP35, NUP37, NUP42, NUP43, NUP50, NUP50-DT, NUP54, NUP58, NUP62, NUP85, NUP88, NUP93, NUP93-DT, NUP98, NUPR1, NUS1, NUSAP1, NUTM1, NUTM2A-AS1, NUTM2B-AS1, NXF1,
NXN, NXNL2, NXPE3, NXPH1, NXPH4, NXT1, NXT2, NYAP1, NYNRIN, OAF, OARD1, OAS3, OAT, OAZ1, OAZ2, OAZ3, OBI1, OBSCN-AS1, OBSL1, OCEL1, OCIAD1, OCLN, OCRL, ODAD1, ODAD3,
ODAD4, ODC1, ODF2, ODF2-AS1, ODF2L, ODR4, OFD1, OGA, OGDH, OGDHL, OGFOD1, OGFOD2, OGFOD3, OGFR, OGFR-AS1, OGFRL1, OGG1, OGT, OIP5, OIP5-AS1, OLA1, OLFM1, OLFM2, OLFML2A, OLFML3,
OLMALINC, OMA1, OPA1, OPA3, OPHN1, OPLAH, OPN3, OPRL1, OPTN, OR1G1, OR51B5, OR7E14P, ORC1, ORC2, ORC3, ORC4, ORC5, ORC6, ORM1, ORMDL2, ORMDL3, OS9, OSBP, OSBP2, OSBPL10,
OSBPL11, OSBPL1A, OSBPL3, OSBPL5, OSBPL8, OSBPL9, OSCAR, OSCP1, OSER1, OSER1-DT, OSGEP, OSGEPL1, OSGEPL1-AS1, OSGIN1, OSGIN2, OSMR, OSR2, OSTC, OSTM1, OTOA, OTOP2, OTUB1, OTUD1, OTUD3, OTUD4,
OTUD5, OTUD6B, OTUD6B-AS1, OTUD7A, OTUD7B, OTULIN, OTULIN-DT, OTX1, OVCA2, OVOL1, OVOL2, OXA1L, OXA1L-DT, OXCT1, OXLD1, OXNAD1, OXR1, OXSM, OXSR1, OXTR, P2RX1, P2RX4, P2RX5, P2RX6, P2RY1,
P2RY11, P2RY6, P2RY8, P3H1, P3H2, P3H2-AS1, P3H3, P3H4, P4HA1, P4HA2, P4HB, PA2G4, PAAF1, PABIR1, PABIR2, PABIR3, PABPC1, PABPC1L, PABPC4, PABPN1, PACC1, PACRGL, PACS1, PACSIN1, PACSIN2,
PACSIN3, PADI4, PAEP, PAF1, PAFAH1B2, PAFAH1B3, PAFAH2, PAGE5, PAICS, PAIP1, PAIP2, PAIP2B, PAK1, PAK1IP1, PAK2, PAK5, PALB2, PALD1, PALLD, PALM, PALM3, PALMD, PALS1, PALS2, PAM,
PAM16, PAN2, PAN3, PANK1, PANK1-AS1, PANK2, PANK3, PANO1, PAPOLA, PAPOLG, PAPSS1, PAPSS2, PAQR3, PAQR4, PAQR5, PAQR5-DT, PAQR9, PAQR9-AS1, PARAIL, PARD3, PARD3B, PARD6A, PARD6B, PARD6G-AS1, PARG,
PARGP1, PARK7, PARL, PARN, PARP1, PARP10, PARP11, PARP14, PARP15, PARP16, PARP2, PARP3, PARP6, PARP8, PARP9, PARPBP, PARS2, PARVA, PARVB, PASK, PATJ, PATL1, PATL1-DT, PATL2, PATZ1,
PAWR, PAX2, PAX6, PAX8, PAX8-AS1, PAXBP1, PAXBP1-AS1, PBK, PBLD, PBRM1, PBX1, PBX2, PBX3, PBXIP1, PC, PCAT7, PCBP1, PCBP1-AS1, PCBP2, PCBP4, PCCB, PCDH1, PCDH9, PCDHB10, PCDHGA8,
PCDHGB1, PCDHGB7, PCED1A, PCED1B, PCF11, PCGF1, PCGF2, PCGF3, PCGF5, PCIF1, PCK1, PCK2, PCLAF, PCM1, PCMT1, PCMTD1, PCMTD2, PCNA, PCNP, PCNT, PCNX1, PCNX2, PCNX3, PCNX4, PCNX4-DT,
PCOLCE, PCOLCE-AS1, PCOLCE2, PCP4, PCSK1, PCSK4, PCSK5, PCSK6, PCSK6-AS1, PCSK7, PCTP, PCYOX1, PCYT1A, PCYT2, PDAP1, PDCD10, PDCD11, PDCD2, PDCD2L, PDCD5, PDCD6, PDCD6IP, PDCD6IPP2, PDCD7, PDCL2,
PDCL3, PDE11A, PDE2A, PDE2A-AS1, PDE3B, PDE4A, PDE4C, PDE4DIP, PDE4DIPP6, PDE5A, PDE6D, PDE6G, PDE7A, PDE7B-AS1, PDE8A, PDF, PDGFA, PDGFB, PDGFC, PDGFD, PDGFRA, PDGFRB, PDHA1, PDHX, PDIA2,
PDIA3, PDIA4, PDIA5, PDIA6, PDIK1L, PDK1, PDK2, PDK3, PDLIM2, PDLIM3, PDLIM4, PDLIM5, PDLIM7, PDP1, PDP2, PDPK1, PDPR2P, PDRG1, PDS5A, PDS5B, PDSS1, PDSS2, PDXDC1, PDXDC2P, PDXDC2P-NPIPB14P,
PDXK, PDXP, PDXP-DT, PDYN-AS1, PDZD11, PDZD2, PDZD7, PDZD9, PDZK1, PDZRN3, PEA15, PEAK1, PEAK3, PEBP1, PEBP4, PECAM1, PECR, PEDS1, PEDS1-UBE2V1, PEF1, PEG10, PELATON, PELI1, PELI2, PELI3,
PELO-AS1, PELP1, PELP1-DT, PEMT, PENK, PEPD, PER1, PER2, PER3, PES1, PET100, PEX1, PEX10, PEX11B, PEX11G, PEX12, PEX13, PEX14, PEX16, PEX19, PEX26, PEX3, PEX39, PEX5, PEX5L,
PEX6, PFDN1, PFDN2, PFDN4, PFDN5, PFDN6, PFKFB2, PFKFB3, PFKFB3-AS1, PFKFB4, PFKL, PFKM, PFKP, PFN1, PFN2, PFN4, PGAM1, PGAM2, PGAM5, PGAP1, PGAP2, PGAP3, PGAP4, PGAP6, PGBD1,
PGBD2, PGBD4, PGBD5, PGC, PGCKA1, PGD, PGF, PGGHG, PGK1, PGLS, PGLS-DT, PGLYRP2, PGM1, PGM2, PGM2L1, PGM3, PGM5, PGM5P2, PGP, PGPEP1, PGRMC2, PGS1, PHACTR2, PHACTR4, PHAF1,
PHB1, PHB2, PHC1, PHC2, PHC3, PHETA1, PHF1, PHF10, PHF11, PHF12, PHF13, PHF19, PHF20, PHF20L1, PHF21A, PHF23, PHF3, PHF5A, PHF6, PHF7, PHF8, PHIP, PHKA1, PHKA2, PHKB,
PHKG1, PHKG2, PHLDA2, PHLDA3, PHLDB1, PHLDB2, PHLDB3, PHLPP2, PHOSPHO1, PHOSPHO2, PHPT1, PHRF1, PHTF1, PHTF2, PHYH, PHYHD1, PHYHIPL, PHYKPL, PI16, PI4K2A, PI4KA, PI4KB, PIANP, PIAS1, PIAS3,
PIBF1, PICALM, PICART1, PICK1, PIDD1, PIERCE1, PIERCE2, PIEZO1, PIEZO2, PIF1, PIGA, PIGB, PIGBOS1, PIGC, PIGG, PIGK, PIGL, PIGN, PIGO, PIGO-AS1, PIGP, PIGQ, PIGS, PIGT, PIGU,
PIGV, PIGW, PIGX, PIGZ, PIH1D1, PIH1D2, PIK3AP1, PIK3C3, PIK3CA, PIK3CA-DT, PIK3CB, PIK3CD, PIK3CD-AS2, PIK3CG, PIK3IP1, PIK3R1, PIK3R2, PIK3R3, PIK3R4, PIK3R5, PIKFYVE, PILRA, PILRB, PIM1, PIM2,
PIM3, PIN1, PIN1-DT, PIN4, PINK1, PINX1, PIP4K2A, PIP4K2B, PIP4K2C, PIP4P2, PIP5K1A, PIP5KL1, PIPOX, PIR, PISD, PITHD1, PITPNA, PITPNA-AS1, PITPNC1, PITPNM1, PITPNM2, PITRM1, PITX1, PITX1-AS1, PITX3,
PIWIL4, PJA1, PJA2, PJVK, PKD1, PKD1L2, PKD2L2, PKDCC, PKHD1L1, PKIA, PKIB, PKLR, PKM, PKMYT1, PKN1, PKN2, PKN3, PKNOX1, PKNOX2, PKNOX2-DT, PKP2, PKP3, PKP4, PLA2G15, PLA2G2E,
PLA2G4C, PLA2G4D, PLA2G4E-AS1, PLA2G6, PLAA, PLAAT3, PLAAT4, PLAC8, PLAC9P1, PLAG1, PLAGL1, PLAGL2, PLAT, PLAUR, PLBD2, PLCB3, PLCB4, PLCD1, PLCD3, PLCG1, PLCG1-AS1, PLCH1, PLCH2, PLCXD2, PLCXD3,
PLD2, PLD3, PLD5, PLD6, PLEC, PLEKHA1, PLEKHA3, PLEKHA4, PLEKHA5, PLEKHA7, PLEKHA8, PLEKHB1, PLEKHB2, PLEKHD1, PLEKHF2, PLEKHG1, PLEKHG2, PLEKHG3, PLEKHG4, PLEKHG5, PLEKHH1, PLEKHH2, PLEKHH3, PLEKHJ1, PLEKHM1,
PLEKHM1P1, PLEKHM3, PLEKHO1, PLEKHO2, PLGRKT, PLIN2, PLIN3, PLIN4, PLIN5, PLK1, PLK2, PLK3, PLK4, PLK5, PLOD1, PLOD2, PLOD3, PLPBP, PLPP2, PLPP3, PLPP4, PLPP5, PLPP6, PLPPR1, PLPPR2,
PLRG1, PLS1, PLS3, PLSCR1, PLSCR3, PLTP, PLXDC1, PLXDC2, PLXNA3, PLXNB1, PLXNB2, PLXND1, PMAIP1, PMEL, PMEPA1, PMF1, PMF1-BGLAP, PML, PMM1, PMP22, PMPCA, PMPCB, PMS2, PMS2CL, PMS2P3,
PMS2P4, PMVK, PNCK, PNISR, PNKD, PNKP, PNLIPRP2, PNMA8C, PNN, PNO1, PNP, PNPLA1, PNPLA2, PNPLA3, PNPLA6, PNPLA7, PNPLA8, PNPO, PNPT1, PNRC1, PNRC1-DT, PNRC2, POC1A, POC1B-GALNT4, POC5,
PODNL1, PODXL, PODXL2, POFUT1, POFUT2, POFUT3, POFUT4, POGK, POGLUT1, POGLUT2, POGLUT3, POGZ, POLA1, POLA2, POLB, POLD1, POLD2, POLD3, POLD4, POLDIP2, POLDIP3, POLE2, POLE3, POLE4, POLG,
POLG-DT, POLG2, POLH, POLI, POLK, POLL, POLM, POLN, POLQ, POLR1A, POLR1B, POLR1C, POLR1E, POLR1F, POLR1G, POLR1H, POLR1HASP, POLR2B, POLR2C, POLR2D, POLR2E, POLR2F, POLR2F-AS1, POLR2G, POLR2H,
POLR2I, POLR2J, POLR2J2, POLR2J2-UPK3BL1, POLR2J3-UPK3BL2, POLR2J4, POLR2K, POLR2L, POLR2M, POLR3A, POLR3B, POLR3C, POLR3D, POLR3E, POLR3F, POLR3G, POLR3GL, POLR3K, POLRMT, POM121, POM121C, POM121L2, POM121L3P, POMGNT1, POMGNT2,
POMK, POMT1, POMT2, POMZP3, PON2, PON3, POP1, POP4, POP5, POP7, POPDC1, POPDC1-AS1, POR, PORCN, PORCN-DT, POT1, POU2AF1, POU2AF3, POU2F1, POU2F2, POU2F3, POU3F1, POU4F1, POU6F1, PPA1,
PPA2, PPAN, PPAN-P2RY11, PPARA, PPARD, PPARG, PPARGC1A, PPARGC1B, PPAT, PPCDC, PPCS, PPDPF, PPEF1, PPFIA1, PPFIA2, PPFIA2-AS1, PPFIA3, PPFIBP1, PPFIBP2, PPHLN1, PPIA, PPIAP51, PPID, PPIE, PPIEL,
PPIF, PPIG, PPIH, PPIL2, PPIL3, PPIL4, PPIL6, PPIP5K2, PPM1A, PPM1B, PPM1D, PPM1E, PPM1F, PPM1H, PPM1J, PPM1K, PPM1K-DT, PPM1L, PPM1N, PPME1, PPOX, PPP1CA, PPP1CC, PPP1R10, PPP1R11,
PPP1R12A, PPP1R12A-AS1, PPP1R12B, PPP1R12C, PPP1R13B, PPP1R13L, PPP1R14B, PPP1R14B-AS1, PPP1R15A, PPP1R15B, PPP1R16A, PPP1R16B, PPP1R18, PPP1R1B, PPP1R1C, PPP1R2, PPP1R21, PPP1R26, PPP1R27, PPP1R35, PPP1R35-AS1, PPP1R37, PPP1R3B, PPP1R3C, PPP1R3D,
PPP1R3E, PPP1R3G, PPP1R42, PPP1R7, PPP1R8, PPP1R9A, PPP1R9B, PPP2CA, PPP2CB, PPP2R1A, PPP2R1B, PPP2R2A, PPP2R2D, PPP2R3B, PPP2R3C, PPP2R5A, PPP2R5B, PPP2R5C, PPP2R5D, PPP2R5E, PPP3CA, PPP3CA-DT, PPP3CB, PPP3CB-AS1, PPP3R1,
PPP4C, PPP4R1, PPP4R2, PPP4R3B, PPP4R3B-DT, PPP4R4, PPP5C, PPP5D1P, PPP6C, PPP6R1, PPP6R2, PPP6R3, PPT1, PPT2, PPT2-EGFL8, PPTC7, PPWD1, PQBP1, PRAG1, PRAM1, PRAME, PRAME-AS, PRAMEF31P, PRAMENP, PRANCR,
PRAP1, PRC1, PRC1-AS1, PRCC, PRCD, PRCP, PRDM1, PRDM10, PRDM10-DT, PRDM11, PRDM15, PRDM16, PRDM16-DT, PRDM2, PRDM4, PRDM6-AS1, PRDM8, PRDM9, PRDX1, PRDX2, PRDX5, PRDX6, PRECSIT, PRELID1P1, PRELID2,
PRELID3A, PRELID3B, PRELID3BP5, PREPL, PREX1, PRF1, PRH1, PRH1-PRR4, PRICKLE2-DT, PRICKLE3, PRIM1, PRIM2, PRIMA1, PRIMPOL, PRKAA1, PRKAA2, PRKAB1, PRKAB1-AS1, PRKAB2, PRKACA, PRKACB, PRKAG1, PRKAG2, PRKAR1A, PRKAR1B,
PRKAR1B-AS1, PRKAR2A-AS1, PRKCA, PRKCB, PRKCD, PRKCE, PRKCH, PRKCI, PRKCQ, PRKCQ-AS1, PRKCSH, PRKCZ, PRKCZ-DT, PRKD1, PRKD2, PRKD3, PRKD3-DT, PRKDC, PRKG1-AS1, PRKRA, PRKRIP1, PRKY, PRM1, PRM2, PRM3,
PRMT1, PRMT2, PRMT2IP, PRMT3, PRMT5, PRMT5-DT, PRMT6, PRMT7, PROCA1, PROCR, PRODHLP, PROM1, PRORP, PRORSD1P, PROS1, PROSER1, PROSER2, PROSER2-AS1, PROSER3, PROX1, PROX1-AS1, PROZ, PRP4K, PRPF18, PRPF19,
PRPF3, PRPF31, PRPF38A, PRPF38B, PRPF39-DT, PRPF4, PRPF40A, PRPF40B, PRPF6, PRPF8, PRPH, PRPS1, PRPS2, PRPSAP1, PRPSAP2, PRR11, PRR12, PRR13, PRR14, PRR14L, PRR15, PRR15L, PRR19, PRR23B, PRR29,
PRR29-AS1, PRR3, PRR36, PRR4, PRR5, PRR5-ARHGAP8, PRR5L, PRR7, PRRC1, PRRC2A, PRRC2B, PRRC2C, PRRG2, PRRG4, PRRT1, PRRT1B, PRRT2, PRRT3-AS1, PRRT4, PRSS12, PRSS16, PRSS21, PRSS22, PRSS27, PRSS36,
PRSS41, PRSS47P, PRSS48, PRSS51, PRSS53, PRSS56, PRTFDC1, PRTG, PRUNE1, PRXL2A, PRXL2C, PSAP, PSAPL1, PSCA, PSD, PSD2-AS1, PSD3, PSD4, PSEN1, PSEN2, PSENEN, PSG8, PSIP1, PSMA1, PSMA2,
PSMA3, PSMA3-AS1, PSMA4, PSMA5, PSMA6, PSMA7, PSMB1, PSMB10, PSMB3, PSMB4, PSMB5, PSMB6, PSMB7, PSMB8, PSMB9, PSMC2, PSMC3, PSMC3IP, PSMC4, PSMC5, PSMC6, PSMD10, PSMD11, PSMD12, PSMD13,
PSMD14, PSMD14-DT, PSMD2, PSMD3, PSMD4, PSMD5, PSMD6, PSMD7, PSMD7-DT, PSMD8, PSMD9, PSME2, PSME3, PSME3IP1, PSME4, PSMF1, PSMG1, PSMG2, PSMG3, PSMG3-AS1, PSMG4, PSORS1C1, PSPC1, PSPH, PSPN,
PSRC1, PSTK, PSTPIP1, PSTPIP2, PTAFR, PTBP1, PTBP2, PTBP3, PTCD1, PTCD2, PTCD3, PTCH1, PTCH2, PTCHD4, PTDSS1, PTDSS2, PTEN, PTENP1, PTENP1-AS, PTER, PTGDS, PTGER1, PTGER3, PTGER4, PTGES2,
PTGES2-DT, PTGES3, PTGES3L, PTGES3L-AARSD1, PTGFRN, PTGR1, PTGR2, PTGR3, PTGS1, PTH1R, PTH2, PTHLH, PTK2, PTK2B, PTK6, PTK7, PTMA, PTMS, PTOV1, PTP4A1, PTP4A2, PTP4A3, PTPA, PTPDC1, PTPN1,
PTPN11, PTPN12, PTPN18, PTPN2, PTPN23, PTPN23-DT, PTPN4, PTPN6, PTPN7, PTPN9, PTPRA, PTPRCAP, PTPRD, PTPRD-DT, PTPRF, PTPRG, PTPRH, PTPRK, PTPRM, PTPRS, PTPRT-DT, PTRH1, PTRH2, PTRHD1, PTS,
PTTG1, PTTG1IP, PUDP, PUF60, PUM1, PUM2, PURA, PURB, PURG, PURPL, PUS1, PUS10, PUS3, PUS7, PUS7L, PUSL1, PVR, PWP1, PWWP2A, PWWP2B, PWWP3A, PXMP2, PXMP4, PXN, PXN-AS1,
PXT1, PXYLP1, PYCARD, PYCARD-AS1, PYCR1, PYCR2, PYCR3, PYGB, PYGL, PYGM, PYGO1, PYM1, PYROXD1, PYROXD2, PYURF, QARS1, QDPR, QKI, QNG1, QPCTL, QPRT, QRFP, QRICH1, QRICH2, QRSL1,
QSER1, QSOX1, QTGAL, QTMAN, QTRT1, QTRT2, R3HCC1, R3HDM1, R3HDM2, R3HDM2-DT, R3HDM4, R3HDML, R3HDML-AS1, RAB10, RAB11A, RAB11B, RAB11B-AS1, RAB11FIP1, RAB11FIP3, RAB11FIP4, RAB11FIP5, RAB12, RAB13, RAB14, RAB17,
RAB17-DT, RAB18, RAB1A, RAB1B, RAB20, RAB21, RAB22A, RAB26, RAB27A, RAB27B, RAB28, RAB29, RAB2A, RAB2B, RAB30, RAB30-DT, RAB33A, RAB33B, RAB33B-AS1, RAB34, RAB35, RAB35-AS1, RAB36, RAB37, RAB38,
RAB3A, RAB3C, RAB3D, RAB3GAP1, RAB3GAP2, RAB3IL1, RAB40B, RAB40C, RAB43, RAB4A, RAB4A-AS1, RAB4B, RAB5A, RAB5B, RAB5C, RAB5IF, RAB6A, RAB6D, RAB7A, RAB8A, RAB8B, RAB9A, RABAC1, RABEP1, RABEP2,
RABEPK, RABGAP1, RABGAP1L, RABGAP1L-DT, RABGEF1, RABGGTA, RABGGTB, RABL2A, RABL2B, RABL3, RABL6, RAC1, RAC3, RACGAP1, RACK1, RAD1, RAD17, RAD18, RAD21, RAD21L1, RAD23A, RAD23B, RAD50, RAD51, RAD51-AS1,
RAD51AP1, RAD51C, RAD51D, RAD52, RAD54B, RAD54L, RAD9A, RAD9B, RADIL, RADX, RAET1E-AS1, RAET1K, RAF1, RAI1, RAI14, RALA, RALB, RALBP1, RALGAPA1, RALGAPA1P1, RALGAPA2, RALGAPB, RALGPS1, RALGPS2, RALY,
RAMAC, RAMACL, RAMP1, RAMP2, RAMP2-AS1, RAN, RANBP1, RANBP10, RANBP2, RANBP3, RANBP6, RANBP9, RANGAP1, RAP1A, RAP1B, RAP1GAP, RAP1GAP2, RAP1GDS1, RAP2A, RAP2B, RAP2C, RAP2C-AS1, RAPGEF1, RAPGEF2, RAPGEF3,
RAPGEF4, RAPGEF5, RAPGEF6, RAPGEFL1, RAPH1, RARA, RARA-AS1, RARB, RARRES2, RARS1, RARS2, RASA1, RASA2, RASAL1, RASAL2, RASAL2-AS1, RASD2, RASGEF1A, RASGEF1B, RASGEF1C, RASGRF2, RASGRP1, RASGRP2, RASGRP3, RASGRP4,
RASL10A, RASL10B, RASL11A, RASSF3, RASSF3-AS1, RASSF4, RASSF5, RASSF6, RASSF7, RASSF8, RASSF8-AS1, RAVER1, RAVER2, RAX, RB1, RB1-DT, RB1CC1, RBAKDN, RBBP4, RBBP5, RBBP6, RBBP7, RBBP8, RBBP9, RBCK1,
RBFA, RBFADN, RBFOX2, RBIS, RBKS, RBL1, RBL2, RBM10, RBM11, RBM12, RBM12B, RBM12B-DT, RBM14, RBM14-RBM4, RBM15, RBM15-AS1, RBM15B, RBM17, RBM18, RBM19, RBM22, RBM23, RBM24, RBM25, RBM26,
RBM27, RBM27-POU4F3, RBM28, RBM3, RBM33, RBM33-DT, RBM34, RBM38, RBM39, RBM4, RBM42, RBM43, RBM45, RBM47, RBM48, RBM4B, RBM6, RBM7, RBMS3, RBMX, RBMX2, RBP5, RBPJ, RBPJL, RBPMS,
RBPMS-AS1, RBSN, RC3H1, RC3H1-DT, RCAN1, RCAN2, RCAN2-DT, RCAN3, RCBTB1, RCBTB2, RCC1, RCC1L, RCC2, RCC2-AS1, RCCD1, RCE1, RCHY1, RCL1, RCN1, RCN2, RCN3, RCOR1, RCOR2, RCOR3, RCSD1,
RDH10, RDH11, RDH12, RDH13, RDH5, RDX, REC8, RECK, RECQL, RECQL4, RECQL5, REDIC1, REEP2, REEP3, REEP4, REEP6, REL, REL-DT, RELA, RELB, RELCH, RELL1, RELN, RELT, REM2,
RENBP, REPIN1, REPS1, RER1, RERE, RESP18, REST, RETREG2, RETREG3, RETSAT, REV3L, REX1BD, REXO1, REXO2, REXO4, REXO5, RFC1, RFC2, RFC3, RFC4, RFC5, RFESD, RFFL, RFK, RFNG,
RFPL2, RFT1, RFWD3, RFX1, RFX2, RFX3, RFX4, RFX5, RFX5-AS1, RFX6, RFX7, RFX8, RFXANK, RFXAP, RGL1, RGL2, RGL3, RGMB, RGMB-AS1, RGN, RGPD8, RGS10, RGS11, RGS12, RGS14,
RGS17, RGS19, RGS2, RGS20, RGS3, RGS5, RGS6, RGS9, RGS9BP, RHAG, RHBDD1, RHBDD2, RHBDD3, RHBDF1, RHBDF2, RHBDL1, RHBG, RHCE, RHEB, RHEBL1, RHOA, RHOBTB1, RHOBTB2, RHOBTB2-AS1, RHOBTB3,
RHOC, RHOD, RHOF, RHOG, RHOQ, RHOT1, RHOT2, RHPN1, RHPN1-AS1, RHPN2, RIBC1, RIC1, RIC8B, RICTOR, RIDA, RIF1, RIGI, RIIAD1, RILP, RILPL1, RIMKLB, RIMOC1, RIMS2, RIMS3, RIMS4,
RIN1, RIN2, RIN3, RING1, RINL, RINT1, RIOK1, RIOK2, RIOK3, RIOX1, RIOX2, RIPK1, RIPOR1, RIPOR3, RIT1, RITA1, RLF, RLIG1, RLIM, RLN3, RMC1, RMDN1, RMDN2, RMDN3, RMI1,
RMI2, RMND1, RMND5A, RMND5B, RMP24, RMP64, RMRP, RN7SK, RN7SKP114, RN7SKP117, RN7SKP152, RN7SKP179, RN7SKP192, RN7SKP205, RN7SKP232, RN7SL1, RN7SL105P, RN7SL147P, RN7SL160P, RN7SL2, RN7SL269P, RN7SL3, RN7SL30P, RN7SL371P, RN7SL417P,
RN7SL444P, RN7SL45P, RN7SL521P, RN7SL525P, RN7SL580P, RN7SL665P, RN7SL684P, RN7SL688P, RN7SL698P, RN7SL72P, RN7SL736P, RN7SL774P, RN7SL812P, RN7SL832P, RNA5S12, RNA5S17, RNA5SP146, RNA5SP155, RNA5SP174, RNA5SP19, RNA5SP207, RNA5SP21, RNA5SP243, RNA5SP259, RNA5SP283,
RNA5SP324, RNA5SP377, RNA5SP393, RNA5SP40, RNA5SP417, RNA5SP456, RNA5SP463, RNA5SP493, RNA5SP528, RNA5SP532, RNA5SP60, RNA5SP89, RNASE11, RNASE4, RNASEH1, RNASEH1-DT, RNASEH2C, RNASEK, RNASEK-C17orf49, RNASET2, RND1, RND2, RNF10, RNF103, RNF103-CHMP3,
RNF11, RNF111, RNF113A, RNF114, RNF115, RNF121, RNF123, RNF126, RNF13, RNF130, RNF138, RNF139, RNF139-DT, RNF14, RNF141, RNF144A, RNF144B, RNF145, RNF146, RNF150, RNF152, RNF157, RNF157-AS1, RNF166, RNF167,
RNF169, RNF170, RNF181, RNF182, RNF183, RNF185, RNF187, RNF19A, RNF19B, RNF2, RNF20, RNF207, RNF213-AS1, RNF214, RNF215, RNF216, RNF216P1, RNF217, RNF220, RNF224, RNF225, RNF227, RNF24, RNF25, RNF26,
RNF31, RNF32, RNF32-DT, RNF34, RNF38, RNF39, RNF40, RNF41, RNF43, RNF44, RNF5, RNF6, RNF7, RNF8, RNFT1, RNFT1-DT, RNFT2, RNGTT, RNH1, RNLS, RNMT, RNPC3, RNPC3-DT, RNPEP, RNPEPL1,
RNPS1, RNU1-1, RNU1-108P, RNU1-151P, RNU1-38P, RNU1-47P, RNU1-5P, RNU1-6P, RNU11, RNU12, RNU2-17P, RNU2-2, RNU2-37P, RNU2-58P, RNU4-1, RNU4-13P, RNU4-2, RNU4-71P, RNU4ATAC, RNU5A-1, RNU5A-8P, RNU5B-1, RNU5D-1, RNU5E-1, RNU5E-3P,
RNU5F-1, RNU6-1, RNU6-1004P, RNU6-1055P, RNU6-1062P, RNU6-1157P, RNU6-1160P, RNU6-1203P, RNU6-1238P, RNU6-1331P, RNU6-2, RNU6-225P, RNU6-242P, RNU6-362P, RNU6-384P, RNU6-464P, RNU6-468P, RNU6-546P, RNU6-563P, RNU6-728P, RNU6-8, RNU6-883P, RNU6-9, RNU6-92P, RNU6-993P,
RNU6ATAC, RNU7-1, RNU7-124P, RNU7-160P, RNU7-19P, RNU7-26P, RNU7-27P, RNU7-6P, RNVU1-14, RNVU1-15, RNVU1-2, RNVU1-22, RNVU1-26, RNVU1-28, RNVU1-2A, RNVU1-3, RNVU1-34, RNVU1-4, RNVU1-6, RNY1P11, RNY1P9, RNY3, RNY4, RO60, ROBO1,
ROBO3, ROCK1, ROCK1P1, ROCK2, ROGDI, ROM1, ROMO1, ROPN1L, ROR1, ROR2, RORA, RORA-AS1, RORC, RP9P, RPA1, RPA2, RPA3, RPAIN, RPAP1, RPAP2, RPF2, RPGR, RPGRIP1, RPGRIP1L, RPH3A,
RPH3AL, RPIA, RPL10, RPL10A, RPL11, RPL12, RPL13, RPL13A, RPL13AP19, RPL13AP22, RPL13P5, RPL14, RPL15, RPL17, RPL17-C18orf32, RPL18, RPL18A, RPL19, RPL21, RPL21P122, RPL21P124, RPL21P137, RPL21P25, RPL21P42, RPL22,
RPL22L1, RPL22P3, RPL23, RPL23A, RPL23AP5, RPL23AP7, RPL23AP79, RPL23AP8, RPL23AP82, RPL23AP92, RPL24, RPL26, RPL26L1, RPL26L1-AS1, RPL27, RPL27A, RPL28, RPL29, RPL3, RPL30, RPL30P5, RPL31, RPL31P2, RPL31P29, RPL32,
RPL32P27, RPL32P3, RPL34, RPL34-DT, RPL34P28, RPL34P35, RPL35, RPL35A, RPL35P5, RPL36, RPL36A, RPL36A-HNRNPH2, RPL36AL, RPL37, RPL37A, RPL37A-DT, RPL38, RPL39, RPL39L, RPL4, RPL41, RPL5, RPL6, RPL7, RPL7A,
RPL7AP12, RPL7AP47, RPL7L1, RPL8, RPL9, RPLP0, RPLP1, RPLP2, RPN2, RPP14, RPP21, RPP25L, RPP30, RPP38, RPP38-DT, RPP40, RPPH1, RPRD1A, RPRD1B, RPRD2, RPS10, RPS10-NUDT3, RPS11, RPS12, RPS13,
RPS14, RPS15, RPS15A, RPS15AP11, RPS15AP34, RPS15P9, RPS16, RPS17, RPS17P3, RPS18, RPS19, RPS19BP1, RPS2, RPS20, RPS21, RPS21-DT, RPS23, RPS24, RPS25, RPS26, RPS26P27, RPS27, RPS27A, RPS27L, RPS28,
RPS28P5, RPS29, RPS2P32, RPS2P6, RPS3, RPS3A, RPS4X, RPS4XP16, RPS5, RPS6, RPS6KA1, RPS6KA2, RPS6KA3, RPS6KA4, RPS6KA5, RPS6KB1, RPS6KB2, RPS6KC1, RPS6KL1, RPS7, RPS8, RPS9, RPSA, RPSAP31, RPSAP52,
RPTOR, RPUSD1, RPUSD2, RPUSD3, RPUSD4, RRAD, RRAGA, RRAGB, RRAGC, RRAGC-DT, RRAS, RRAS2, RRBP1, RREB1, RRM1, RRM2, RRM2B, RRN3, RRP1, RRP12, RRP15, RRP1B, RRP36, RRP7A, RRP7BP,
RRP8, RRP9, RRS1, RRS1-DT, RSAD1, RSAD2, RSBN1, RSBN1L, RSF1, RSKR, RSL1D1, RSL24D1, RSPH1, RSPH1-DT, RSPH14, RSPH3, RSPO3, RSPRY1, RSRC1, RSRC2, RSRP1, RTBDN, RTBDN-AS1, RTCA, RTCB,
RTEL1, RTEL1-TNFRSF6B, RTF2, RTKN, RTL10, RTL8C, RTN2, RTN3, RTN4, RTN4IP1, RTN4R, RTN4RL1, RTN4RL2, RTTN, RUBCN, RUFY1, RUFY2, RUFY3, RUFY4, RUMY1, RUNDC1, RUNDC3A, RUNDC3B, RUNX2, RUNX3,
RUSC1, RUSC2, RUSF1, RUSF1-DT, RUVBL1, RUVBL1-AS1, RUVBL2, RWDD1, RWDD2A, RWDD2B, RWDD4, RXFP3, RXRA, RXRB, RXYLT1, RXYLT1-AS1, RYK, S100A1, S100A10, S100A11, S100A13, S100A14, S100A16, S100A2, S100A3,
S100A4, S100A5, S100PBP, S100Z, S1PR1, S1PR2, S1PR4, SAAL1, SAC3D1, SACK1A, SACK1D, SACK1E, SACK1G, SACK1H, SACM1L, SACS, SAE1, SAFB2, SALL1, SALL2, SAMD10, SAMD11, SAMD12, SAMD14, SAMD15,
SAMD3, SAMD4A, SAMD4B, SAMD5, SAMD8, SAMM50, SAMMSON, SAMSN1, SANBR, SAP130, SAP18, SAP25, SAP30, SAP30-DT, SAP30BP, SAP30L, SAP30L-AS1, SAPCD2, SAR1A, SAR1B, SARAF, SARDH, SARM1, SARNP, SARS1,
SARS2, SART1, SART3, SASH1, SAT1, SAT1-DT, SAT2, SATB1, SATB2, SATB2-AS1, SAV1, SAXO1, SAXO3, SAXO4, SAXO5, SBDS, SBDSP1, SBF1, SBK1, SBK3, SBNO1, SBNO1-AS1, SBNO2, SC5D, SCAF1,
SCAF11, SCAF4, SCAF8, SCAI, SCAMP1, SCAMP1-AS1, SCAMP2, SCAMP3, SCAMP4, SCAMP5, SCAND1, SCAND3, SCAND3-AS1, SCAP, SCARA3, SCARA5, SCARB1, SCARF2, SCARNA13, SCARNA16, SCARNA17, SCARNA2, SCAT1, SCAT2, SCCPDH,
SCD, SCFD1, SCFD2, SCG2, SCG3, SCGB1D2, SCGN, SCIRT, SCLT1, SCLY, SCMH1, SCMH1-DT, SCML2, SCN1A, SCN1B, SCN3A, SCN3B, SCN4A, SCN4B, SCN9A, SCNN1A, SCNN1B, SCNN1D, SCNN1G, SCO1,
SCO2, SCP2, SCRIB, SCRN1, SCRN3, SCRT1, SCRT2, SCTR, SCTR-AS1, SCUBE1, SCUBE3, SCYL1, SCYL2, SCYL3, SDAD1P1, SDC1, SDC2, SDC3, SDC4, SDCBP, SDCBP2, SDCBP2-AS1, SDCCAG8, SDE2, SDF2,
SDF2L1, SDF4, SDHA, SDHAF1, SDHAF2, SDHAF3, SDHAF4, SDHAP1, SDHAP2, SDHAP3, SDHAP4, SDHB, SDHC, SDHD, SDK1, SDK1-AS1, SDK2, SDR39U1, SDS, SEC11A, SEC13, SEC14L1, SEC14L2, SEC14L4, SEC14L5,
SEC16A, SEC1P, SEC22A, SEC22B, SEC22C, SEC23A, SEC23A-AS1, SEC23B, SEC23IP, SEC24A, SEC24B, SEC24B-AS1, SEC24C, SEC24D, SEC31A, SEC61A1, SEC61A2, SEC61B, SEC61G, SEC61G-DT, SEC62, SEC63, SECISBP2, SECISBP2L, SECTM1,
SEH1L, SEL1L, SEL1L3, SELENBP1, SELENOF, SELENOH, SELENOI, SELENOK, SELENOM, SELENON, SELENOO, SELENOOLP, SELENOT, SELENOV, SELENOW, SELPLG, SEM1, SEMA3B, SEMA3D, SEMA3F, SEMA3F-AS1, SEMA3G, SEMA4A, SEMA4B, SEMA4C,
SEMA4D, SEMA4F, SEMA4G, SEMA5A, SEMA5B, SEMA6A, SEMA6B, SEMA6C, SEMA7A, SENP1, SENP2, SENP3, SENP5, SENP7, SENP8, SEPHS1, SEPHS1P6, SEPSECS, SEPTIN1, SEPTIN10, SEPTIN2, SEPTIN4-AS1, SEPTIN5, SEPTIN7, SEPTIN7-DT,
SEPTIN7P13, SEPTIN7P9, SEPTIN8, SEPTIN9, SEPTIN9-DT, SERAC1, SERBP1, SERF2, SERHL2, SERINC1, SERINC2, SERINC3, SERINC4, SERINC5, SERP1, SERPINA1, SERPINA10, SERPINA5, SERPINB1, SERPINB6, SERPINB8, SERPINB9, SERPIND1, SERPINE2, SERPINF1,
SERPINF2, SERPINH1, SERPINI1, SERTAD1, SERTAD2, SERTAD3, SERTAD3-AS1, SESN1, SESN3, SESTD1, SET, SETBP1, SETBP1-DT, SETD1A, SETD1B, SETD2, SETD3, SETD4, SETD5, SETD6, SETD9, SETDB1, SETDB2, SETMAR, SETX,
SEZ6, SEZ6L2, SF1, SF3A1, SF3A2, SF3A3, SF3B1, SF3B2, SF3B3, SF3B4, SF3B5, SF3B6, SFI1, SFMBT1, SFN, SFPQ, SFR1, SFRP2, SFRP4, SFSWAP, SFT2D1, SFT2D3, SFTPC, SFXN1, SFXN4,
SFXN5, SGCB, SGCE, SGF29, SGK1, SGK2, SGK3, SGMS1, SGMS2, SGO1, SGO2, SGPL1, SGPP1, SGSH, SGSM1, SGSM2, SGTA, SGTB, SH2B1, SH2B2, SH2B3, SH2D2A, SH2D3A, SH2D3C, SH2D5,
SH2D6, SH3BGR, SH3BGRL3, SH3BP1, SH3BP2, SH3BP4, SH3BP5, SH3BP5-AS1, SH3BP5L, SH3D19, SH3GL1, SH3GLB1, SH3GLB2, SH3KBP1, SH3PXD2A, SH3PXD2A-AS1, SH3PXD2B, SH3RF1, SH3RF2, SH3TC1, SH3TC2, SH3TC2-DT, SH3YL1, SHANK2, SHARPIN,
SHB, SHBG, SHC1, SHC2, SHC3, SHC4, SHCBP1, SHE, SHF, SHFL, SHH, SHISA5, SHISA9, SHKBP1, SHLD1, SHLD2, SHLD3, SHMT1, SHMT2, SHOC1, SHOC2, SHOX2, SHPK, SHPRH, SHQ1,
SHROOM3, SHTN1, SIAH1, SIAH2, SIDT1, SIDT2, SIGIRR, SIGLEC1, SIGLEC6, SIGMAR1, SIK2, SIK3, SIKE1, SIL1, SIM2, SIN3A, SIN3B, SINHCAF, SIPA1, SIPA1L1, SIPA1L3, SIRAL1, SIRAL2, SIRPA, SIRT1,
SIRT2, SIRT3, SIRT4, SIRT5, SIRT6, SIRT7, SIX1, SIX2, SIX4, SIX5, SKA1, SKA2, SKA3, SKI, SKIC2, SKIC3, SKIC8, SKIDA1, SKIL, SKOR1-AS1, SKP1, SKP2, SLAIN1, SLAIN2, SLBP,
SLC10A3, SLC10A7, SLC11A1, SLC11A2, SLC12A2, SLC12A2-DT, SLC12A4, SLC12A5, SLC12A5-AS1, SLC12A6, SLC12A7, SLC12A8, SLC12A9, SLC12A9-AS1, SLC13A3, SLC13A4, SLC13A5, SLC15A4, SLC16A1, SLC16A10, SLC16A12, SLC16A3, SLC16A5, SLC16A6, SLC16A7,
SLC17A2, SLC17A5, SLC17A7, SLC17A9, SLC18A2-AS1, SLC18B1, SLC19A1, SLC19A2, SLC19A3, SLC1A4, SLC1A5, SLC20A1, SLC20A2, SLC22A1, SLC22A11, SLC22A14, SLC22A15, SLC22A20P, SLC22A23, SLC22A31, SLC22A4, SLC22A5, SLC22A7, SLC23A1, SLC23A2,
SLC24A1, SLC25A1, SLC25A10, SLC25A11, SLC25A12, SLC25A13, SLC25A14, SLC25A15, SLC25A16, SLC25A17, SLC25A19, SLC25A1P5, SLC25A20, SLC25A21, SLC25A21-AS1, SLC25A22, SLC25A23, SLC25A25, SLC25A26, SLC25A27, SLC25A28, SLC25A3, SLC25A30, SLC25A32, SLC25A33,
SLC25A35, SLC25A36, SLC25A37, SLC25A38, SLC25A4, SLC25A42, SLC25A43, SLC25A44, SLC25A45, SLC25A47, SLC25A5, SLC25A5-AS1, SLC25A51, SLC25A53, SLC25A6, SLC26A1, SLC26A10P, SLC26A11, SLC26A2, SLC26A6, SLC27A1, SLC27A2, SLC27A4, SLC27A5, SLC28A2-AS1,
SLC29A1, SLC29A2, SLC29A3, SLC2A1, SLC2A1-DT, SLC2A10, SLC2A11, SLC2A13, SLC2A4, SLC2A4RG, SLC2A8, SLC2A9, SLC30A1, SLC30A10, SLC30A3, SLC30A4, SLC30A5, SLC30A6, SLC30A6-DT, SLC30A7, SLC31A1, SLC33A1, SLC33A2, SLC34A3, SLC35A1,
SLC35A2, SLC35A3, SLC35A4, SLC35A5, SLC35B1, SLC35B2, SLC35B3, SLC35B4, SLC35C1, SLC35D1, SLC35D2, SLC35D3, SLC35D4, SLC35E1, SLC35E2B, SLC35E4, SLC35F1, SLC35F2, SLC35F5, SLC35G1, SLC35H1, SLC36A1, SLC37A1, SLC37A3, SLC37A4,
SLC38A1, SLC38A10, SLC38A11, SLC38A2, SLC38A2-AS1, SLC38A3, SLC38A4, SLC38A4-AS1, SLC38A5, SLC38A6, SLC38A7, SLC38A8, SLC38A9, SLC39A1, SLC39A10, SLC39A11, SLC39A13, SLC39A13-AS1, SLC39A14, SLC39A3, SLC39A4, SLC39A5, SLC39A6, SLC39A7, SLC39A8,
SLC39A9, SLC3A2, SLC40A1, SLC41A1, SLC41A2, SLC43A1, SLC43A2, SLC43A3, SLC44A1, SLC44A3, SLC44A3-AS1, SLC44A4, SLC45A3, SLC45A4, SLC47A1, SLC47A2, SLC48A1, SLC49A3, SLC4A10, SLC4A11, SLC4A1AP, SLC4A2, SLC4A3, SLC50A1, SLC51A,
SLC51B, SLC52A2, SLC52A3, SLC5A10, SLC5A11, SLC5A3, SLC5A4-AS1, SLC5A6, SLC5A7, SLC60A1, SLC60A2, SLC60A2-DT, SLC61A1, SLC66A1, SLC66A1LP, SLC66A2, SLC66A3, SLC67A1-AS, SLC68A1, SLC6A11, SLC6A12, SLC6A13, SLC6A14, SLC6A19, SLC6A2
